Organism: Mus musculus
Source: MSigDB 2026.2.Mm, GO biological process

Members (69):
Adig, Adipoq, Adrb1, Adrb2, Adrb3, Aldh6a1, Arl4a, Bcat2, Bmp7, Bnip3, Cbx4, Cebpa, Cebpb, Dhrs7b, Dio2, Dusp10, Ebf2, Ehmt1, Ero1a, Fabp3, Fabp4, Ffar4, Flcn, Fndc5, Fto,
Hnrnpu, Itga6, Lama4, Lamb3, Lep, Lncbate1, Lncbate10, Lrg1, Mapk14, Mb, Mecom, Metrnl, Mrap, Mtor, Napepld, Nudt7, Pex11a, Pim1, Pin1, Plac8, Pparg, Prdm16, Ptgs2, Rarres2, Rgs2,
Rreb1, Scd1, Selenbp1, Sh2b2, Sirt1, Six1, Slc2a4, Slc39a13, Slc7a10, Sox13, St6gal1, Tfe3, Trpv4, Ucp1, Vstm2a, Ythdc1, Zbtb7b, Zfp423, Zfp516

Set: GOBP_BROWN_FAT_CELL_DIFFERENTIATION
brown fat cell differentiation
Exact source: GO:0050873
